# wrist flexion contracture

Organism: Homo sapiens
Source: Harmonizome dataset HPO Gene-Disease Associations
Set type: phenotype
Association: gene-phenotype associations by mapping disease genes to disease phenotypes
Measurement: association by data aggregation

A chronic loss of wrist joint motion due to structural changes in muscle, tendons, ligaments, or skin that prevent normal movement of the joints of the wrist. (Human Phenotype Ontology, HP_0001239)

Genes (8):
- ADAMTSL2 (ADAMTS like 2)
- ESCO2 (establishment of sister chromatid cohesion N-acetyltransferase 2)
- FLNA (filamin A)
- HSPG2 (heparan sulfate proteoglycan 2)
- MMP2 (matrix metallopeptidase 2)
- PRG4 (proteoglycan 4)
- TBX15 (T-box transcription factor 15)
- TUBB3 (tubulin beta 3 class III)

Link: http://compbio.charite.de/hpoweb/showterm?id=HP:0001239
